Organism: Mus musculus (genes given as human orthologs)
Source: Harmonizome dataset MPO Gene-Phenotype Associations
Set type: phenotype
Association: gene-phenotype associations from phenotyping studies of knockout mice
Measurement: association by various assays depending on phenotype

Genes (132):
- ADAM17 (ADAM metallopeptidase domain 17)
- AKT1 (AKT serine/threonine kinase 1)
- ALKBH1 (alkB homolog 1, histone H2A dioxygenase)
- ARID1A (AT-rich interaction domain 1A)
- ARNT (aryl hydrocarbon receptor nuclear translocator)
- ASCL2 (achaete-scute family bHLH transcription factor 2)
- AURKB (aurora kinase B)
- BIRC5 (baculoviral IAP repeat containing 5)
- BIRC6 (baculoviral IAP repeat containing 6)
- BMP5 (bone morphogenetic protein 5)
- BRAF (B-Raf proto-oncogene, serine/threonine kinase)
- BRCA1 (BRCA1 DNA repair associated)
- C3 (complement C3)
- CDH1 (cadherin 1)
- CDK7 (cyclin dependent kinase 7)
- CDKN1C (cyclin dependent kinase inhibitor 1C)
- CDX2 (caudal type homeobox 2)
- CHM (CHM Rab escort protein)
- CITED1 (Cbp/p300 interacting transactivator with ED-rich tail 1)
- COMT (catechol-O-methyltransferase)
- COPS2 (COP9 signalosome subunit 2)
- CSF2 (colony stimulating factor 2)
- CSNK2B (casein kinase 2 beta)
- CUL3 (cullin 3)
- CUL7 (cullin 7)
- DLK1 (delta like non-canonical Notch ligand 1)
- DLX3 (distal-less homeobox 3)
- DNM1L (dynamin 1L)
- DNMT3L (DNA methyltransferase 3 like)
- DUSP9 (dual specificity phosphatase 9)
- EGFR (epidermal growth factor receptor)
- EGLN1 (egl-9 family hypoxia inducible factor 1)
- EHMT2 (euchromatic histone lysine methyltransferase 2)
- ELAVL1 (ELAV like RNA binding protein 1)
- ELF5 (E74 like ETS transcription factor 5)
- ENPP2 (ectonucleotide pyrophosphatase/phosphodiesterase 2)
- EOMES (eomesodermin)
- EPCAM (epithelial cell adhesion molecule)
- ERF (ETS2 repressor factor)
- ERN1 (endoplasmic reticulum to nucleus signaling 1)
- ERVFRD-1 (endogenous retrovirus group FRD member 1, envelope)
- ESRRB (estrogen related receptor beta)
- ESX1 (ESX homeobox 1)
- ETS2 (ETS proto-oncogene 2, transcription factor)
- FBXO5 (F-box protein 5)
- FBXW8 (F-box and WD repeat domain containing 8)
- FEN1 (flap structure-specific endonuclease 1)
- FGFR2 (fibroblast growth factor receptor 2)
- FOXD3 (forkhead box D3)
- FRS2 (fibroblast growth factor receptor substrate 2)
- FZR1 (fizzy and cell division cycle 20 related 1)
- G6PD (glucose-6-phosphate dehydrogenase)
- GAB1 (GRB2 associated binding protein 1)
- GCM1 (GCM transcription factor 1)
- GJB3 (gap junction protein beta 3)
- GJB5 (gap junction protein beta 5)
- HAND1 (heart and neural crest derivatives expressed 1)
- HGF (hepatocyte growth factor)
- HSD17B2 (hydroxysteroid 17-beta dehydrogenase 2)
- HSF1 (heat shock transcription factor 1)
- HSP90AB1 (heat shock protein 90 alpha family class B member 1)
- IL11RA (interleukin 11 receptor subunit alpha)
- ITGAV (integrin subunit alpha V)
- ITGB1 (integrin subunit beta 1)
- ITGB3 (integrin subunit beta 3)
- ITGB7 (integrin subunit beta 7)
- JUP (junction plakoglobin)
- KDM6A (lysine demethylase 6A)
- KRT8 (keratin 8)
- LAMA5 (laminin subunit alpha 5)
- MAP2K1 (mitogen-activated protein kinase kinase 1)
- MAPK1 (mitogen-activated protein kinase 1)
- MAPK14 (mitogen-activated protein kinase 14)
- MDFI (MyoD family inhibitor)
- MED1 (mediator complex subunit 1)
- MET (MET proto-oncogene, receptor tyrosine kinase)
- MFN2 (mitofusin 2)
- MPI (mannose phosphate isomerase)
- MTOR (mechanistic target of rapamycin kinase)
- MYC (MYC proto-oncogene, bHLH transcription factor)
- MYH9 (myosin heavy chain 9)
- NCOA6 (nuclear receptor coactivator 6)
- NOA1 (nitric oxide associated 1)
- NODAL (nodal growth differentiation factor)
- NRK (Nik related kinase)
- NUMB (NUMB endocytic adaptor protein)
- PBRM1 (polybromo 1)
- PDGFB (platelet derived growth factor subunit B)
- PDGFRA (platelet derived growth factor receptor alpha)
- PDGFRB (platelet derived growth factor receptor beta)
- PEG10 (paternally expressed 10)
- PHLDA2 (pleckstrin homology like domain family A member 2)
- PLAC1 (placenta associated 1)
- PMM2 (phosphomannomutase 2)
- PNPLA6 (patatin like domain 6, lysophospholipase)
- POLD1 (DNA polymerase delta 1, catalytic subunit)
- PPARG (peroxisome proliferator activated receptor gamma)
- PRDM1 (PR/SET domain 1)
- PTP4A2 (protein tyrosine phosphatase 4A2)
- RAD23B (RAD23 nucleotide excision repair protein B)
- RAF1 (Raf-1 proto-oncogene, serine/threonine kinase)
- RBPJ (recombination signal binding protein for immunoglobulin kappa J region)
- RECQL4 (RecQ like helicase 4)
- RPTOR (regulatory associated protein of MTOR complex 1)
- RTEL1 (regulator of telomere elongation helicase 1)
- RTL1 (retrotransposon Gag like 1)
- RYBP (RING1 and YY1 binding protein)
- SALL4 (spalt like transcription factor 4)
- SENP2 (SUMO specific peptidase 2)
- SMCHD1 (structural maintenance of chromosomes flexible hinge domain containing 1)
- SNX13 (sorting nexin 13)
- SOCS3 (suppressor of cytokine signaling 3)
- SOX2 (SRY-box transcription factor 2)
- SP3 (Sp3 transcription factor)
- SPINT1 (serine peptidase inhibitor, Kunitz type 1)
- SSB (small RNA binding exonuclease protection factor La)
- STK11 (serine/threonine kinase 11)
- TAF10 (TATA-box binding protein associated factor 10)
- TEAD4 (TEA domain transcription factor 4)
- TFAP2C (transcription factor AP-2 gamma)
- TFDP1 (transcription factor Dp-1)
- THBD (thrombomodulin)
- TLN1 (talin 1)
- TRRAP (transformation/transcription domain associated protein)
- TTPA (alpha tocopherol transfer protein)
- TXN (thioredoxin)
- TXNRD1 (thioredoxin reductase 1)
- VHL (von Hippel-Lindau tumor suppressor)
- VPS53 (VPS53 subunit of GARP complex)
- ZFAT (zinc finger and AT-hook domain containing)
- ZFP36L1 (ZFP36 like 1 zinc finger CCCH-type)
- ZPR1 (ZPR1 zinc finger)

Gene set: abnormal trophoblast layer morphology
any structural anomaly of the mesectodermal cell layer arising from the trophectoderm that erodes the uterine mucosa and contributes to the formation of the placenta (Mammalian Phenotype Ontology, MP_0005031)
Link: http://www.informatics.jax.org/searches/Phat.cgi?id=MP:0005031
